Disease: Smoking Behaviors
Species: Homo sapiens
Database: DisGeNET, all sources
UMLS: C1519383
Class: Individual Behavior

Score 0.1 to 0.3 (249):
ASIC2 ACAN ATP2A1 BDH1 BDNF DAGLA CAV3 RUNX1 CDH13 CDK6 CFTR CEACAM3 CHRNA3 CHRNA5 CHRNB3 CHRNB4 CYP2A6 CYP2A7 CYP21A2 DNMT3A DOCK1 DOCK3 EYA2 EFEMP1 FER
GNA12 HDLBP HLA-C HOXA11 HOXC4 HOXC5 HOXC6 HOXC12 HSD17B3 IREB2 ITGB8 ITPR1 LOXL1 LTBP1 MGMT MIPEP MYO1F MUC4 MYO9B NPAS2 PAPPA PDE1C PEPD SERPINA1 PIGC
PIK3CB PPIA PTPA PSMA4 PTCH1 PTPRD RAB3B RET SLC22A4 SOS2 SPOCK1 STK10 TBX15 TG TGFB2 TRAF6 WNT2 RNF103 PSCA JRK SEMA5A REPS2 NRXN3 NRXN1 LPXN
NTN1 USP34 NR2E3 FAM13A TNK2 PRMT3 WARS2 CARM1 EHMT2 MORF4L1 YWHAQ LILRB4 ADAMTS7 U2AF2 COBLL1 CYP2G1P MYO16 TNIK HECW1 ZNF423 KIF1B CDK19 PHF8 PLCB1 ABCA6
SEC11A ACAP2 FLRT1 MTCH2 TNFAIP8 ANAPC13 MYRIP VIRMA SH2B1 DNM3 RAI14 WIPI2 MACROD1 SNX10 TXNDC11 EVL KLF13 ASB2 SUFU WWOX SYT17 LRP1B RAB4B PLEKHA5 RBFOX1
GRAMD1C DYM PINX1 PID1 PBRM1 FGGY CCDC91 CPPED1 HHAT ADAP2 EMC3 UBAP2 ARHGAP15 KIAA1217 MMP26 RAD18 CELF4 MRPS22 BBX CAMK1D PAK5 ADAMTSL3 ADGRG6 TTC7A KIAA1210
ALPK3 NPAS3 CLSTN2 IKZF4 HHIP FNDC3B NT5DC2 STK33 FTO SUGCT TRPM3 ASRGL1 CCDC92 CPEB4 THSD7B CMIP PMFBP1 TRAPPC9 SNX25 ZNRF3 DPY30 RSPO3 CNTNAP4 CABLES1 SNX29
CAPN13 CADPS2 EGLN2 CGAS TSEN15 MED12L SFXN2 HYKK PLA2G4E DCST2 DIS3L2 SYNPR VTI1A RFLNA CDAN1 KCTD19 LINC02135 RBFOX3 AIFM3 TAFA4 XXYLT1 AMZ1 LINGO2 CLYBL CYP2F2P
CYP2T1P DNAH10 SPMIP3 TRIML2 JAZF1 ZBTB38 LCORL KSR2 LINC00469 IGSF10 NHSL2 MALRD1 ERCC6L2 MIR99AHG LIN28B OR5AN1 RPL18P11 DYTN LINC02092 ATP13A3-DT CASC15 LINC01235 EMC3-AS1 BDNF-AS MIR3936HG
APOOP5 HHIP-AS1 HULC RELL1 EGOT IQCJ-SCHIP1 TEX26-AS1 ADAMTS9-AS2 STX18-AS1 RNF103-CHMP3 MIA-RAB4B RAB4B-EGLN2 CFAP418-AS1 MTND4P22 LINC01505 LINC01081 NPAS2-AS1 LINC01478 TMC3-AS1 LINC01440 PCCA-DT LINC02503 EHMT2-AS1 CT70
